Organism: Homo sapiens
Source: Rat Genome Database disease ontology annotations
Evidence codes: EXP inferred from experiment; IAGP association of genotype and phenotype

Genes annotated directly (2):
- ALOXE3 (arachidonate epidermal lipoxygenase 3): EXP from CTD; IAGP from ClinVar PMID:25741868
- ALOX12B (arachidonate 12-lipoxygenase, 12R type): EXP from CTD; IAGP from ClinVar; IAGP from OMIM; 17 more

Disease: autosomal recessive congenital ichthyosis 2
An autosomal recessive congenital ichthyosis characterized by fine scales on the scalp, face, trunk and limbs, marked palmoplantar hyperlinearity, hyperkeratosis, acanthosis, mild hypergranulosis and thickened stratum corneum that has material basis in homozygous or compound heterozygous mutation in the ALOX12B gene on chromosome 17p13.
Identifier: DOID:0060710
Synonyms: ALOX12B-RELATED CONDITION; ARCI2; COLLODION BABY, SELF-HEALING; ichthyosiform erythroderma, BROCQ congenital, nonbullous form; NCIE1; Nonbullous congenital ichthyosiform erythroderma 1
Parent terms: is a autosomal recessive congenital ichthyosis
